Organism: Homo sapiens
Source: Comparative Toxicogenomics Database

Marker or mechanism genes (8):
- NOTCH2 (notch receptor 2): PMID 21127729
- PMS2 (PMS1 homolog 2, mismatch repair system component): PMID 15077197
- SMO (smoothened, frizzled class receptor): PMID 9581815
- PON1 (paraoxonase 1): PMID 16002382
- HEY1 (hes related family bHLH transcription factor with YRPW motif 1): PMID 21127729
- PTCH1 (patched 1): PMID 9581815
- HES1 (hes family bHLH transcription factor 1): PMID 21127729
- EWSR1 (EWS RNA binding protein 1): PMID 12162413

Disease: Neuroectodermal Tumors, Primitive
Identifier: MESH:D018242
